# WARS

Organism: Homo sapiens
Source: miEAA, NPInter precursor

microRNAs (2):
hsa-mir-320a, hsa-mir-6807
